abolished attachment of spindle microtubules to kinetochore during meiosis I
Schizosaccharomyces pombe, PomBase single-locus phenotype annotations

A cellular process phenotype in which the attachment of spindle microtubules to the kinetochore during the first meiotic nuclear division does not occur.

Identifier: FYPO:0006427
Synonyms: abolished attachment of spindle microtubules to kinetochore during first meiotic nuclear division; abolished attachment of spindle microtubules to kinetochore involved in homologous chromosome segregation; abolished attachment of spindle microtubules to meiosis I kinetochore; abolished kinetochore mono-orientation at meiosis I; abolished sister kinetochore mono-orientation; attachment of spindle microtubules to kinetochore abolished during meiosis I
Parent terms: is a abnormal attachment of spindle microtubules to kinetochore; is a premature septum assembly

Genes whose perturbation gives this phenotype (1):
- alp14 (microtubule polymerase alp14): alp14-KTdelta (fusion_or_chimera, Not assayed or wild type, microscopy) PMID:23770679
